Compound: bucladesine
Species: Homo sapiens
Database: DSigDB
Evidence: text mining of abstracts

Genes named with it (13):
- RAPGEF3 (Rap guanine nucleotide exchange factor 3): PMID 23269237, 24006282, 23317035, 24733293, 22227470
- INS (insulin): PMID 21623172, 21168390, 19804812, 21152387, 23718778, 19950202
- AURKB (aurora kinase B): PMID 22985948, 23470331, 23653392, 22566124, 21946102, 23549828
- CASP3 (caspase 3): PMID 19887891, 21525352, 22634003, 24811726, 24753074
- NGF (nerve growth factor): PMID 21525352, 21931278, 20375114, 21671256, 21984379, 24084642
- TNF (tumor necrosis factor): PMID 21371514, 20185927, 22634003, 21256182, 21256182, 23719846
- ADCY8 (adenylate cyclase 8): PMID 22796673, 24469067, 20380879, 22269608, 20635178, 24696141
- EGF (epidermal growth factor): PMID 22252783, 20671279, 22073257, 23435810, 24084642
- EPHB2 (EPH receptor B2): PMID 22624339, 20484458, 21671256, 21196815, 24696141, 21693435
- ARTN (artemin): PMID 23933658, 21380845, 19903493, 19854260, 19854260
- FGF13 (fibroblast growth factor 13): PMID 23726358, 20045284, 22776519, 21525352, 21380845, 22073257
- GFAP (glial fibrillary acidic protein): PMID 22624339, 21722095, 22073257, 23435810, 21168404, 24084642
- DDR2 (discoidin domain receptor tyrosine kinase 2): PMID 22796673, 21946102, 24305342, 24234846, 22035182, 19922425
